Organism: Homo sapiens
Source: miEAA, miRPathDB GO Biological process mature

microRNAs (5):
- hsa-miR-1-5p
- hsa-miR-200a-3p
- hsa-miR-34a-5p
- hsa-miR-4720-3p
- hsa-miR-4804-3p

microRNA set: stress granule assembly
